# RP11-44L9.3

Organism: Homo sapiens
Source: miEAA, NPInter mature

microRNAs (4):
- hsa-miR-506-3p
- hsa-miR-23c
- hsa-miR-384
- hsa-miR-23b-3p
